Organism: Homo sapiens
Source: Gene Ontology annotations
Aspect: biological process
Evidence codes: IDA direct assay

Genes annotated directly (1):
- WRN (WRN RecQ like helicase): involved in, IDA (part of telomeric D-loop disassembly; occurs in chromosome, telomeric region) PMID:26420422

GO term: positive regulation of strand invasion
Any process that increases the rate, frequency or extent of strand invasion. Strand invasion is the process in which the nucleoprotein complex (composed of the broken single-strand DNA and the recombinase) searches and identifies a region of homology in intact duplex DNA. The broken single-strand DNA displaces the like strand and forms Watson-Crick base pairs with its complement, forming a duplex in which each strand is from one of the two recombining DNA molecules.
Identifier: GO:0098530
Synonyms: positive regulation of Rad51-mediated strand invasion
Parent terms: is a positive regulation of DNA metabolic process; is a regulation of strand invasion
Regulates: positively regulates DNA strand invasion
